Organism: Xenopus laevis
Source: Gene Ontology annotations
Aspect: molecular function
Evidence codes: IEA electronic annotation

Genes annotated directly (1):
- snrpc.S (small nuclear ribonucleoprotein polypeptide C S homeolog): enables, IEA

GO term: pre-mRNA 5'-splice site binding
Binding to a pre-mRNA 5' splice site sequence.
Identifier: GO:0030627
Synonyms: pre-mRNA 5' splice site binding
Parent terms: is a pre-mRNA binding
